Organism: Canis lupus familiaris
Source: Gene Ontology annotations
Aspect: biological process
Evidence codes: IEA electronic annotation

Genes annotated directly (3):
- ITGAV (integrin subunit alpha V): involved in, IEA
- ITGB6 (integrin subunit beta 6): involved in, IEA
- LTBP1: involved in, IEA

Further genes annotated to more specific terms (1):
- JUN (Jun proto-oncogene, AP-1 transcription factor subunit)

GO term: transforming growth factor beta production
The appearance of any member of the transforming growth factor-beta family of cytokines due to biosynthesis or secretion following a cellular stimulus, resulting in an increase in its intracellular or extracellular levels. Transforming growth factor-beta family members include TGF-B1, TGF-B2, and TGF-B3.
Identifier: GO:0071604
Synonyms: TGF-B production; TGF-beta production; TGFb production; TGFbeta production; transforming growth factor-beta production
Parent terms: is a cytokine production
Child terms with annotated genes: transforming growth factor beta1 production (1)
